Organism: Aspergillus nidulans FGSC A4
Source: Gene Ontology annotations
Aspect: molecular function
Evidence codes: IBA biological aspect of ancestor; IEA electronic annotation

Genes annotated directly (1):
- ANIA_05705 (GOLPH3/VPS74 family protein): enables, IBA; IEA

GO term: phosphatidylinositol-4-phosphate binding
Binding to phosphatidylinositol-4-phosphate, a derivative of phosphatidylinositol in which the inositol ring is phosphorylated at the 4' position.
Identifier: GO:0070273
Parent terms: is a anion binding; is a phosphatidylinositol phosphate binding
